microRNA set: G protein-coupled receptor activity (GO:0004930)
Species: Mus musculus
Database: miEAA, GO Annotations indirect mature

microRNAs (167):
mmu-let-7b-5p, mmu-let-7d-5p, mmu-miR-10a-5p, mmu-miR-10b-5p, mmu-miR-1187, mmu-miR-1188-5p, mmu-miR-1192, mmu-miR-1194, mmu-miR-1195, mmu-miR-1198-5p, mmu-miR-1199-5p, mmu-miR-124-3p, mmu-miR-129-1-3p, mmu-miR-129-2-3p, mmu-miR-129-5p, mmu-miR-1306-5p, mmu-miR-146a-5p, mmu-miR-146b-5p, mmu-miR-148a-3p, mmu-miR-148b-3p, mmu-miR-149-5p, mmu-miR-150-5p, mmu-miR-152-3p, mmu-miR-155-5p, mmu-miR-15a-5p,
mmu-miR-17-5p, mmu-miR-181a-5p, mmu-miR-1843b-5p, mmu-miR-186-5p, mmu-miR-1896, mmu-miR-1897-3p, mmu-miR-190a-5p, mmu-miR-1912-3p, mmu-miR-1927, mmu-miR-1933-3p, mmu-miR-1960, mmu-miR-1971, mmu-miR-1981-5p, mmu-miR-199a-5p, mmu-miR-19b-3p, mmu-miR-1b-5p, mmu-miR-202-3p, mmu-miR-205-5p, mmu-miR-208a-5p, mmu-miR-219a-5p, mmu-miR-223-3p, mmu-miR-24-3p, mmu-miR-27a-3p, mmu-miR-27b-3p, mmu-miR-290a-5p,
mmu-miR-292a-5p, mmu-miR-297a-5p, mmu-miR-297b-3p, mmu-miR-298-5p, mmu-miR-301b-3p, mmu-miR-3065-5p, mmu-miR-3066-5p, mmu-miR-3071-5p, mmu-miR-3073a-3p, mmu-miR-3074-2-3p, mmu-miR-3082-5p, mmu-miR-3086-5p, mmu-miR-3087-3p, mmu-miR-3089-5p, mmu-miR-3097-3p, mmu-miR-30e-5p, mmu-miR-3101-5p, mmu-miR-3102-3p, mmu-miR-3102-5p, mmu-miR-3103-3p, mmu-miR-3110-5p, mmu-miR-324-3p, mmu-miR-329-3p, mmu-miR-335-3p, mmu-miR-339-3p,
mmu-miR-339-5p, mmu-miR-340-5p, mmu-miR-343, mmu-miR-3470a, mmu-miR-3471, mmu-miR-3473c, mmu-miR-3473d, mmu-miR-34b-5p, mmu-miR-362-3p, mmu-miR-362-5p, mmu-miR-363-5p, mmu-miR-374c-5p, mmu-miR-3969, mmu-miR-409-3p, mmu-miR-425-5p, mmu-miR-431-5p, mmu-miR-434-3p, mmu-miR-451a, mmu-miR-453, mmu-miR-465a-3p, mmu-miR-465b-3p, mmu-miR-465c-3p, mmu-miR-466a-3p, mmu-miR-466a-5p, mmu-miR-466b-3p,
mmu-miR-466b-5p, mmu-miR-466c-3p, mmu-miR-466c-5p, mmu-miR-466d-3p, mmu-miR-466d-5p, mmu-miR-466e-3p, mmu-miR-466e-5p, mmu-miR-466f-3p, mmu-miR-466g, mmu-miR-466i-3p, mmu-miR-466i-5p, mmu-miR-466k, mmu-miR-466l-3p, mmu-miR-466l-5p, mmu-miR-466m-3p, mmu-miR-466n-3p, mmu-miR-466o-3p, mmu-miR-466o-5p, mmu-miR-466p-3p, mmu-miR-466p-5p, mmu-miR-466q, mmu-miR-467f, mmu-miR-467g, mmu-miR-484, mmu-miR-495-3p,
mmu-miR-509-5p, mmu-miR-5101, mmu-miR-511-3p, mmu-miR-5125, mmu-miR-5127, mmu-miR-5135, mmu-miR-532-3p, mmu-miR-541-5p, mmu-miR-574-5p, mmu-miR-590-3p, mmu-miR-592-5p, mmu-miR-665-3p, mmu-miR-669c-3p, mmu-miR-669e-5p, mmu-miR-669f-3p, mmu-miR-669n, mmu-miR-673-5p, mmu-miR-674-5p, mmu-miR-677-5p, mmu-miR-684, mmu-miR-692, mmu-miR-693-3p, mmu-miR-698-3p, mmu-miR-701-5p, mmu-miR-7033-5p,
mmu-miR-706, mmu-miR-709, mmu-miR-712-5p, mmu-miR-717, mmu-miR-741-3p, mmu-miR-758-3p, mmu-miR-764-3p, mmu-miR-7b-5p, mmu-miR-802-5p, mmu-miR-804, mmu-miR-874-3p, mmu-miR-876-5p, mmu-miR-878-5p, mmu-miR-883a-3p, mmu-miR-883a-5p, mmu-miR-883b-3p, mmu-miR-9-5p
